YAP7 (Yap7p)
Saccharomyces cerevisiae, TFLink, small-scale evidence

Targets (2):
- CCC1 (Ccc1p): tag visualisation by luciferase assay [Yeastract]; PMID 25368382, 24170807
- YHB1 (flavohemoglobin): array technology/partial DNA sequence identification by hybridization,chromatin immunoprecipitation array,quantitative reverse transcription pcr [Yeastract]; PMID 25732006, 15343339, 20385592, 23810556, 24170807
